# GDP-mannose metabolic process

Organism: Rattus norvegicus
Source: Gene Ontology annotations
Aspect: biological process
Evidence codes: IDA direct assay; IEA electronic annotation; ISO sequence orthology; ISS sequence or structural similarity

The chemical reactions and pathways involving GDP-mannose, a substance composed of mannose in glycosidic linkage with guanosine diphosphate.

Genes annotated directly (4):
- Gfus (GDP-L-fucose synthase): involved in, IEA; ISO
- Gmds (GDP-mannose 4, 6-dehydratase): involved in, IEA; ISS; ISO
- Gmppa (GDP-mannose pyrophosphorylase A): acts upstream of or within, ISO
- Guk1 (guanylate kinase 1): involved in, IDA PMID:10913137

Further genes annotated to more specific terms (5):
Slc35c1, Pmm2, Pmm1, Mpi, Hk1

Identifier: GO:0019673
Synonyms: GDP-mannose metabolism
Parent terms: is a nucleotide-sugar metabolic process
Child terms with annotated genes: GDP-mannose biosynthetic process (5); 'de novo' GDP-L-fucose biosynthetic process (3)
